Organism: Homo sapiens
Source: ChEA3 tissue library, upper GI
Content: genes co-expressed with the factor in samples of this tissue

Co-expressed genes (300):
PRAMEF14, AL136097.1, SPINK9, CFAP69, ZNF791, TMC2, MCF2L2, ZNF555, HINFP, OPRD1, MPV17L, SFXN5, DSCR8, TMEM45A, ZNF774, KYNU, ASB4, ZNF445, ZC3H11D, KLRD1, C2orf81, ZNF37BP, ZBTB25, WDPCP, PARP15,
SLC24A4, RP11-356M20.2, TRAPPC3L, ALPK1, HLA-DQA1, NXNL2, ADH4, ASB3, CATSPERG, TMEM212, RP11-749H20.3, CLN5, HTN1, PUS7L, GNRHR2, SPATA6L, CLEC7A, L2HGDH, DELEC1, ACBD7, TCAF2, CFAP54, SLC25A16, LRRC74A, ASTN2,
TRIM73, TNFRSF9, SPTLC3, POTEC, KPNA5, FAM241A, ZNF714, IGHVII-30-43, PTTG3P, ORC4, AP002962.1, ZNF493, FCRL5, FAM111B, TNFRSF25, MAGEB16, LYRM7, CYSLTR1, OPHN1, KIAA0319L, GLIPR1L1, SLC35E3, SYTL2, CTB-85P21.1, C15orf40,
GEMIN7, FCRL1, SRD5A1, MMS22L, C2orf92, TSHB, AP000949.1, ITK, SPP2, FYB2, FSIP2, CUBNP2, ZNF440, FAM90A3, CTCFL, FAM90A18, FAM90A19, ZNF280D, FAM90A16, FAM90A9, FAM90A5, FAM227A, VN1R12P, STRADBP1, FAM90A14,
RILPL2, FAM90A15, RPAP2, LRRC69, CSPG4P12, SHISA9, RP11-613C6.4, ADAMTS4, MTO1, ARMC10, MTRFR, CDKL5, PCDHA4, C2CD3, USP49, FBXO15, INTU, INSM2, RP11-374M1.10, RP11-566K19.12, RPS24P7, TTC7B, SGK3, LRRC37A9P, POTEH,
NTRK3, NOPCHAP1, SRARP, GAS2L3, MIPOL1, NAGK, MAB21L3, ZPBP, ZNF382, ADAM32, RP11-751K21.1, HNRNPA1P2, MGAT4C, CICP9, CATSPER2P1, BTBD1, TBR1, FAM228B, KCNV1, EFCAB12, ABHD18, RP11-383G10.3, RP11-420H19.3, UNC13C, ZSCAN18,
SCD5, ZBTB8B, FRK, HELB, CERT1, NPY6RP, CCDC144A, ARHGAP28, RP11-166J5.1, ETFBKMT, CCDC122, USHBP1, CCDC200, LCLAT1, PLXDC1, C19orf25, POTEB3, TTC33, SULT1B1, SPMIP4, CYP4F8, HYKK, CFAP144P1, PGBD4, FAM153A,
MOG, SLC25A30, AC012671.2, NAV3, ADAM7, RPS20P24, ZNF224, METTL21A, RP11-404O13.4, CCDC169, ORC6, MR1, CYP46A1, ATXN3, INPP5B, LINC02898, AC009299.4, GRK4, TSLIG3C, PPIAL4A, ZNF91, RP11-241F15.10, AC107081.1, CFLAR, TOGARAM2,
TBC1D8B, ELF2, TRIM72, QTRT2, SLFN12L, SZT2, RPL18AP3, CFAP74, MYCBPAP, MTF2, ARSG, ADAMTSL3, SAG, TCEANC2, NEDD4, AC009060.1, CCDC125, RPL36P2, ACOT11, CEP135, CLN3, INS-IGF2, ZKSCAN3, RP3-499B10.3, CDKL1,
ABCC9, ICOSLG, MYO15A, C10orf143, ZNF486, ZNF969P, HRH4, CHST12, TNFAIP8, C4orf36, ZNF556, ZNF225, ZNF527, PRDM7, FCRL2, ZNF583, FBXO48, MARK2P10, IGF2, PLCH1, ACSM2A, REL, BTG3P1, ZNF891, LAT2,
TFPI, ABRAXAS1, CCDC144BP, STPG1, KCNJ15, TCF24, WSB1, RP11-580J4.1, RP11-306I1.1, RP11-286N22.8, SLC9D1, ZNF506, FAM106A, TCF7, CTSLP8, ACTR3B, FAM221A, KLHL33, KCNJ6, RCC2P3, IDO2, ERVW-1, RPS6KA5, KIAA1328, ZNF793,
MCPH1, CDKAL1, CBY2, XRCC2, FEM1A, SRGAP2B, ZNF347, DDHD1, TFAP4, PCDHGB9P, RP11-153M7.3, TNFRSF13C, POGZ, NXPE3, UNC5C, AC110926.4, SLC7A14, NFX1, GPR137C, DPF2, GREB1, TMEM89, MRNIP, AC018892.9, DNAL1

Transcription factor: ZNF850 (zinc finger protein 850)
